# PROX1 (prospero homeobox 1)

Organism: Homo sapiens
Source: ChEA3 tissue library, breast
Content: genes co-expressed with the factor in samples of this tissue

Co-expressed genes (300):
DKK4, VIP, TRDJ3, TRDJ2, TRDJ4, FREM1, ABCB1, NKD1, SERPINI1, CCL25, KIR3DL2, MRGPRG, AC006960.5, FGL2, TRDC, ALLC, DBH, ENTREP2, APOC4-APOC2, KDM7A, CNPY1, FGF19, PRSS56, FGF1, XKR7,
RP11-844P9.2, RP11-652G5.2, GABRA1, CPLX2, B3GALT2, SYK, FGF9, SNTB1, AC108448.2, IL17RD, RIMKLA, KIR2DL1, LGALS13, TNR, CSRNP3, ABCA4, ESRRG, APOC2, MTCO2P32, AC068134.10, CACHD1, HSD3BP5, TCF7, MCOLN3, DISC1,
GOLIM4, ITGA1, C4orf50, CHMP1B2P, PTPRN2, RP11-846F4.11, GSDMA, AC007326.12, CST1, RP5-875O13.7, KIR2DL3, NTNG2, RP11-169D4.4, PCBP3, MTURN, ENPP3, CYP3A7, TNFRSF19, SNRPGP12, RP11-133N21.12, CTA-125H2.3, AXIN2, CHRNB2, KCNH8, KIR3DL1,
RPL6P5, L1TD1, ABHD6, SDR42E1P3, CTCFL, CACNA1S, ATP6V0A4, GRIP2, NOTUM, BARHL1, GNG4, KIF21B, FGF20, DLX4, SMIM24, ILDR2, CALHM1, SEZ6, IL23A, ULBP1, APCDD1, RP11-752G15.4, AKT3, KLKB1, RP11-57G22.1,
GJB1, RAET1M, FAM167A, ZNRF3, C5, GRAPL, SPRY4, CTAGE9, RP11-544M22.3, DPEP1, PLXNA2, CHRM3, EPS8L3, SORL1, SATB2, HABP2, FSD1L, RIMS3, CSGALNACT1, AF228730.8, KIR2DP1, SLC1A5, FAM169A, MTCO3P44, PAH,
AC133104.2, CNTNAP4, TMEM132B, DEPDC7, CYP1A2, CLRN3, CLCN4, SP5, HRG, MFSD2A, MTTP, A1CF, ADH4, CTD-2258A20.3, SNRPGP1, RP3-342P20.2, HIPK2, ACSL6, CYP2E1, SV2A, G6PC1, RP11-169I9.2, TFR2, CYP2C9, STRA6,
ABCB4, SARDH, CYP3A4, AGXT, SULT2A1, CYP4A11, PLG, KNG1, TRMT9B, RP11-153M7.1, C8A, APOB, APOA2, SLC22A1, F11, BAAT, APCS, PRAP1, CFHR2, BHMT, AFM, SLC17A1, GPX2, SLC22A7, APOH,
RP11-91K8.4, CYP4A22, ANGPTL3, CFHR4, CYP4V2, GAPDHP48, HAO1, TTR, CNOT6, C4BPA, RP11-468N14.3, AHSG, C9, CFHR5, AKR1C4, GC, C8B, SLC2A2, FETUB, RP4-608O15.3, SERPIND1, ITIH3, ALDOB, APOC3, ITIH2,
APOA1, APOA5, ALB, SERPINC1, MBL2, F13B, ADH1A, CPB2, VTN, FGL1, HDAC4, HAO2, HNF4A, NR1H4, SLCO1B1, PLGLA, ZFP62, MTND4P20, UGT2B10, FGA, FYTTD1P1, ITIH4, CPN1, FABP1, FTCD,
SLC25A47, ASPDH, PON1, ITIH1, APOA4, APOF, UGT1A9, EIF4HP2, CYP2C8, UCK2, OTC, AMBP, SLC6A1, MAT1A, PCSK6, DPYS, ETNPPL, ADH1C, SERPINA7, GSTA2, F2, ADH6, RP11-407N17.3, CYP2C18, UGT1A4,
RTP3, SRD5A2, GDF2, HSD17B6, F9, CREB3L3, DMGDH, SLC38A4, C6, CYP8B1, HGFAC, RP11-357G3.2, RBM33, CCDC82, SDS, UGT2B7, PROC, TMED11P, RP1-81D8.4, CFHR3, ACOT12, SERPINF2, ASGR2, PKDREJ, CRYAA,
RP11-37J13.1, AC254560.1, ANGPTL6, HSD3BP4, PLB1, C3P1, IGFALS, PCK1, INHBC, PRKCA, PKLR, CYP2D6, MACROH2A1, AADAC, GCGR, HJV, SEC14L6, SLC10A1, AMOT, HP, TTPA, FAHD2B, DNAJC5G, KANK4, CFHR1
